Phenotype: abnormal zinc level
Species: Mus musculus
Database: Mouse Genome Informatics, Mammalian Phenotype annotations of single-gene genotypes
Description: any anomaly in the concentration of zinc in the body
Identifier: MP:0020893
Parent terms: is a abnormal mineral level; is a abnormal zinc homeostasis
Child terms with annotated genes: abnormal brain zinc level (5); abnormal liver zinc level (2); increased zinc level (2); decreased zinc level (5); abnormal milk zinc level (1); abnormal circulating zinc level (2)

Genes whose perturbation gives this phenotype (2):
- Slc35e1 (solute carrier family 35, member E1): Slc35e1<em1Cya>/Slc35e1<em1Cya> PMID:37296095
- Slc39a8 (solute carrier family 39 (metal ion transporter), member 8): Slc39a8<tm1.2Mrl>/Slc39a8<tm1.2Mrl> PMID:29337306

Further genes annotated to more specific terms (8):
- Ap3d1 (adaptor-related protein complex 3, delta 1 subunit)
- Slc30a7 (solute carrier family 30 (zinc transporter), member 7)
- Slc30a3 (solute carrier family 30 (zinc transporter), member 3)
- Slc39a5 (solute carrier family 39 (metal ion transporter), member 5)
- Atp7b (ATPase, copper transporting, beta polypeptide)
- Cttnbp2 (cortactin binding protein 2)
- Slc30a4 (solute carrier family 30 (zinc transporter), member 4)
- Slc39a14 (solute carrier family 39 (zinc transporter), member 14)
